# SUSA

Organism: Homo sapiens
Source: Enrichr library DepMap CRISPR GeneDependency CellLines 2023
Set type: genes whose CRISPR knockout reduces the fitness of a cancer cell line
Resource: https://depmap.org/

Genes (322):
FAM50A, FERMT3, COX11, COX5B, SMS, H3C4, GATB, TADA2A, PHF23, TUBE1, RASA4, PARS2, LIG1, MTHFD1, H4C1, TMT1A, PEF1, UNC50, JMJD6, KAT7, TSPAN31, PIK3R4, RANBP1, THAP5, GLRX5,
SNRNP48, YEATS2, CXXC1, FAM229A, EEFSEC, VPS45, MCMBP, DSTN, QRSL1, NDUFA8, SOWAHC, COG4, HNRNPA2B1, CHTF18, ATP5PO, MYBL2, MDM4, CLK2, RTN4IP1, IBA57, BRI3, MEAF6, CTBP2, POLR2M, SAFB,
C5orf15, PRRC2A, H3-4, AKIRIN1, TEDC2, WARS2, KMT5B, KIF14, LAGE3, DPY30, MRPS30, ADAT3, PSMF1, ALG10B, INTS14, GLRX3, IRS2, SHOC2, MRPL15, INTS10, KCTD10, BAZ1B, FIS1, AMY2A, TGFBRAP1,
ICE2, UBE4B, HSD17B10, PNKP, UNC119, SRRM2, MPHOSPH8, EHMT2, KLHL11, MRPS18B, PPM1G, PRORP, VTI1B, FERMT2, UBE2S, DLST, KDM8, MT2A, ANKRD11, ZDHHC11, FANCL, INTS15, ZFP36L1, RNF168, EARS2,
CIT, WDR48, NFYA, TUFM, KLF16, ZFP36L2, CASC3, DDX28, SSBP1, ZNF658, TWNK, SINHCAF, USP1, RPRD1B, E2F3, JUNB, NCOA4, PFAS, LCE3A, HOXD13, PI4KB, ATP5ME, YAP1, BIRC2, KRTAP10-9,
MRPS25, BET1, MRPL28, RHOA, MRPL11, METTL1, HSF1, COX6B1, CRYGD, POLR3D, REV3L, TBC1D10B, CXCL2, SURF4, KRAS, PTBP1, TRIP13, LENG8, UBE2G2, GMNN, KRTAP9-6, ADAMTSL5, GPAT2, PITRM1, SLC30A9,
SEPHS2, SCYL1, SMIM3, HSPA14, CAMLG, PPM1D, NME2, KMT2B, NFKBIE, FAAP20, HNRNPA1L2, SSR2, ENDOG, MYBPHL, MZT2A, KIAA1143, MRPL50, C1orf122, MRPS2, ERAL1, FBLIM1, PTMS, YJEFN3, DAXX, CARS2,
COMMD5, NCDN, AK2, C1QBP, PRR30, NSMCE4A, DDN, PIK3CA, ERCC1, EXOC8, TAF1D, SFTA2, BAP1, GPI, MXRA7, CTDNEP1, KRTAP5-3, UFM1, GJA3, C1D, STN1, MICOS10, LMNA, GGTLC1, VCL,
UBR5, MRPL46, TAF13, MRPL24, CDC25A, MIB1, DICER1, MYCN, NAA35, TACC3, KRTAP4-8, NFE2L3, RBSN, MRPS31, CCDC85B, NAMPT, NABP2, PTTG1, ARMC5, ACOT12, MRPL12, SCNM1, H1-2, BRAP, RNF40,
AASDHPPT, RTRAF, GOLGA6B, NR2C2AP, REXO2, OR1D5, STT3A, XRCC4, PTK2, TSEN34, KCNC4, RSPH9, RSAD1, SPAG5, ANKRD17, OR8A1, CCDC9, ALDOC, KCNE3, DNAJA1, KRT33A, ZFR, ATXN10, ABHD15, NDUFA13,
MRM2, MRPS6, MARCHF5, MATR3, NUTM2A, BRCA2, SRRD, EPOP, GCN1, COASY, DRAP1, CCND3, RBM10, MRPL3, DDA1, TNFRSF8, PHF12, MEN1, NIPBL, SACK1E, SETD5, FKBP1A, UBE2O, ATP5MC1, CCDC12,
PDCL3, ARPC2, MBTPS2, USP18, ITGAV, GOLGA8N, ZNHIT1, BAMBI, ZNF91, KCNJ9, TRIM28, HIGD2A, NSMCE2, XRCC1, DAP, SUZ12, TNPO1, RRAGA, PRUNE1, MRPL18, TSLIG3B, SLC3A2, KIF2C, POM121, PPY,
MDM2, CYB5R4, BTAF1, TUBG2, MRPL19, RCC1L, DPH1, MED10, TAF11, SSBP3, MRPL17, PPP6R3, IGF1R, GOT2, NMNAT1, CHTF8, COIL, TUBB4B, BCAP31, SPTSSA, AGAP2, C9orf78
